Organism: Homo sapiens
Source: Enrichr library Orphanet Augmented 2021
Set type: genes associated with a disease
Resource: http://www.orphadata.org/

Genes (101):
- AADAC (arylacetamide deacetylase)
- ABCG8 (ATP binding cassette subfamily G member 8)
- ACE2 (angiotensin converting enzyme 2)
- ACOX2 (acyl-CoA oxidase 2)
- ACSS2 (acyl-CoA synthetase short chain family member 2)
- ADGRG7 (adhesion G protein-coupled receptor G7)
- ADH1B (alcohol dehydrogenase 1B (class I), beta polypeptide)
- ADH1C (alcohol dehydrogenase 1C (class I), gamma polypeptide)
- ADIPOQ (adiponectin, C1Q and collagen domain containing)
- AGTR1 (angiotensin II receptor type 1)
- AKR1B10 (aldo-keto reductase family 1 member B10)
- AKR1C2 (aldo-keto reductase family 1 member C2)
- AKR1C3 (aldo-keto reductase family 1 member C3)
- ALDOB (aldolase, fructose-bisphosphate B)
- ALPI (alkaline phosphatase, intestinal)
- ANG (angiogenin)
- AOC3 (amine oxidase copper containing 3)
- APOA4 (apolipoprotein A4)
- APOB (apolipoprotein B)
- APOBEC1 (apolipoprotein B mRNA editing enzyme catalytic subunit 1)
- APOC3 (apolipoprotein C3)
- AQP7 (aquaporin 7)
- AQP7P1 (aquaporin 7 pseudogene 1)
- AQP7P2 (aquaporin 7 pseudogene 2)
- AQP7P4 (aquaporin 7 pseudogene 4)
- AQP7P5 (aquaporin 7 pseudogene 5)
- AZGP1 (alpha-2-glycoprotein 1, zinc-binding)
- C11orf86 (chromosome 11 open reading frame 86)
- C14orf180 (chromosome 14 open reading frame 180)
- C3orf85 (chromosome 3 open reading frame 85)
- C6 (complement C6)
- CCL14 (C-C motif chemokine ligand 14)
- CCL21 (C-C motif chemokine ligand 21)
- CDX1 (caudal type homeobox 1)
- CES2 (carboxylesterase 2)
- CIDEA (cell death inducing DFFA like effector a)
- CIDEC (cell death inducing DFFA like effector c)
- CLDN2 (claudin 2)
- CLRN3 (clarin 3)
- CREB3L3 (cAMP responsive element binding protein 3 like 3)
- CYP2C18 (cytochrome P450 family 2 subfamily C member 18)
- CYP4F12 (cytochrome P450 family 4 subfamily F member 12)
- DPT (dermatopontin)
- EPS8L3 (EPS8 signaling adaptor L3)
- ERICH4 (glutamate rich 4)
- F10 (coagulation factor X)
- FABP1 (fatty acid binding protein 1)
- FABP4 (fatty acid binding protein 4)
- FP325317
- GIPC2 (GIPC PDZ domain containing family member 2)
- GPD1 (glycerol-3-phosphate dehydrogenase 1)
- GUCA2A (guanylate cyclase activator 2A)
- GUCA2B (guanylate cyclase activator 2B)
- HMGCS2 (3-hydroxy-3-methylglutaryl-CoA synthase 2)
- HNF1A (HNF1 homeobox A)
- HNF4A (hepatocyte nuclear factor 4 alpha)
- HRCT1 (histidine rich carboxyl terminus 1)
- IL17RE (interleukin 17 receptor E)
- IL22RA1 (interleukin 22 receptor subunit alpha 1)
- KRT20 (keratin 20)
- LBP (lipopolysaccharide binding protein)
- LGALS4 (galectin 4)
- MEP1A (meprin A subunit alpha)
- MLXIPL (MLX interacting protein like)
- MOGAT2 (monoacylglycerol O-acyltransferase 2)
- MUC13 (mucin 13, cell surface associated)
- NHERF4 (NHERF family PDZ scaffold protein 4)
- NR0B2 (nuclear receptor subfamily 0 group B member 2)
- NR1H3 (nuclear receptor subfamily 1 group H member 3)
- NR1H4 (nuclear receptor subfamily 1 group H member 4)
- OTC (ornithine transcarbamylase)
- PCK1 (phosphoenolpyruvate carboxykinase 1)
- PHGR1 (proline, histidine and glycine rich 1)
- PLA2G12B (phospholipase A2 group XIIB)
- PLA2G2A (phospholipase A2 group IIA)
- PLIN1 (perilipin 1)
- PPARG (peroxisome proliferator activated receptor gamma)
- PRAP1 (proline rich acidic protein 1)
- RBP4 (retinol binding protein 4)
- RDH5 (retinol dehydrogenase 5)
- RETSAT (retinol saturase)
- RNASE4 (ribonuclease A family member 4)
- RNF186 (ring finger protein 186)
- SCARA5 (scavenger receptor class A member 5)
- SELENOP (selenoprotein P)
- SGK2 (serum/glucocorticoid regulated kinase 2)
- SLC13A2 (solute carrier family 13 member 2)
- SLC26A3 (solute carrier family 26 member 3)
- SLC28A1 (solute carrier family 28 member 1)
- SLC39A5 (solute carrier family 39 member 5)
- SLC51B (SLC51 subunit beta)
- THRSP (thyroid hormone responsive)
- TM4SF4 (transmembrane 4 L six family member 4)
- TM4SF5 (transmembrane 4 L six family member 5)
- TMEM37 (transmembrane protein 37)
- TMEM82 (transmembrane protein 82)
- TRARG1 (trafficking regulator of GLUT4 (SLC2A4) 1 (gene/pseudogene))
- TRIM15 (tripartite motif containing 15)
- TSPAN8 (tetraspanin 8)
- UGT2A3 (UDP glucuronosyltransferase family 2 member A3)
- XPNPEP2 (X-prolyl aminopeptidase 2)

Gene list: CIDEC-related familial partial lipodystrophy ORPHA:435651
